Regulator (lncRNA or gene): A1BG-AS1 (A1BG antisense RNA 1)
Species: Homo sapiens
Database: LncTarD

Positively regulated targets (1):
- SMAD7 (SMAD family member 7): Hepatocellular carcinoma, ceRNA(miR-216a-5p), cell proliferation(+);cell invasion(+); PMID 30556161
